# PMC4965549-10.1074 M116.733733 jbc.M116.733733-2.xlsx-miR-30 Predicted Targets-Up 72H

Organism: Homo sapiens
Source: Enrichr library Rummagene signatures
Set type: gene sets mined from supplementary tables of open-access papers
Resource: https://rummagene.com/

Labelled up (479):
AASDHPPT, ABCE1, ABHD5, ABHD6, ABL2, ACBD5, ACVR2B, ADNP2, ADO, AFF4, AGO2, AGPS, AKAP10, ALG10, ALG10B, ALKBH1, ALKBH8, ALPK3, ANGPT2, ANKHD1, ANKHD1-EIF4EBP3, ANKRA2, ANKRD12, AP1AR, AP4E1,
ARHGAP32, ARL10, ARL5B, ASB1, ASB7, ASXL1, ATAD2B, ATF1, ATL2, ATP6V1B2, AVL9, B4GALT6, BACH1, BCLAF1, BEX4, BLTP3A, BMI1, BNC1, BOD1L1, BRAP, BRD1, BRWD1, BTG1, CAMK2N1, CAPN7,
CCDC117, CCDC142, CCDC174, CCNT2, CCPG1, CDK17, CELSR3, CENPU, CEP120, CEP170, CEP350, CEP76, CHD1, CHD5, CHD7, CHKA, CHMP1B, CHMP2B, CHORDC1, CHST3, CLASP2, CLCF1, CLCN4, CLDN12, CLEC2D,
CNOT7, CNST, COG2, COMMD3-BMI1, CPEB4, CRCP, CTDSPL2, CYLD, CYP20A1, DAGLB, DBF4, DCAF17, DCP1A, DCP2, DCUN1D3, DDIT4, DDX46, DDX52, DESI2, DET1, DGKD, DGKE, DGKI, DHX36, DIPK2A,
DMAC1, DMTF1, DNAJC9, DYRK1A, DZIP1L, E2F7, EAF1, EBAG9, EDC3, EEIG1, EIF5, ELL, ENPP4, EPC2, ERCC6L2, ERRFI1, ESCO1, ESF1, FAXC, FBXL14, FBXO32, FBXO45, FCHO2, FEM1A, FHOD3,
FIGNL1, FNIP2, FOXK1, FOXN2, FOXRED1, FUCA1, FXN, FYRD1, GAN, GCLC, GIGYF1, GLCCI1, GMEB2, GNPDA1, GOLGA1, GORAB, GPBP1, GRB10, GTF2H1, GTPBP10, GZF1, HACE1, HAUS2, HCLS1, HDAC9,
HECTD2, HERC2, HIVEP2, HNRNPA3, HOXB8, HOXD8, HPS4, IER2, IER5, IGF2R, INO80D, INSIG2, INTS2, IRF2BP2, IRS2, ITPK1, JADE2, JDP2, JUNB, KCNAB1, KCTD5, KCTD7, KDM6B, KIAA1143, KLF11,
KLHL24, KMT2A, KMT2C, KTI12, LARP1, LARP4, LATS2, LBR, LIPG, LONRF1, LRRC15, LRRC58, LYPLAL1, LYSMD3, LYST, MAFG, MAML1, MAP1LC3B, MAP1LC3B2, MAP3K2, MATR3, MBD6, MCPH1, MDM4, MED20,
MED6, MEX3B, MEX3C, MFHAS1, MGME1, MICA, MICB, MIDEAS, MIEF1, MIER3, MIMS1, MIS12, MLXIP, MMGT1, MOSMO, MSANTD3-TMEFF1, MSANTD4, MTDH, MTF1, MTF2, MTHFD2L, MTX3, MYLIP, MYO18A, MYSM1,
NAA38, NDUFAF4, NEDD4, NEDD4L, NEK4, NFATC3, NIPA1, NR1D2, NR2F2, NRBF2, NRP1, NT5C3A, NUP58, OSGIN2, OTUD4, OTUD6B, OTULIN, PALM2AKAP2, PAPOLG, PATL1, PAXBP1, PBRM1, PCDH10, PCGF6, PDCD2,
PDE4D, PDP2, PDPR, PDZD2, PER2, PER3, PFKFB2, PFKFB4, PGGT1B, PHC3, PHETA1, PHKA1, PIGA, PIK3C2B, PLAGL2, POLE3, POLR1F, PPIL4, PPM1A, PPP1R15B, PPP1R18, PPP1R2, PPP1R2B, PPP1R2P1, PPTC7,
PRDM1, PRRT2, PTP4A1, PTPDC1, PUM2, PURA, PUS10, PYROXD1, RAB32, RANBP2, RAPGEF6, RBAK, RBM15, RBM33, RBSN, RC3H1, RCBTB1, RCHY1, REV1, REXO4, RFFL, RHOB, RMI1, RMND5A, RNASEH1,
RND3, RNF103, RNF114, RNF146, RNF149, RNF168, RNF169, RNMT, RPP30, RPUSD4, RRAGD, RRN3, RRN3P2, RRP1B, RSAD1, RSAD2, RSBN1, RSL1D1, SAP30, SBNO1, SCYL3, SDAD1, SELENOI, SEMA6D, SETD1B,
SETD4, SETD5, SFT2D3, SH2B3, SH3BP5L, SH3RF1, SIRT1, SLC12A6, SLC22A5, SLC25A34, SLC25A36, SLC35D1, SLC38A1, SLC5A11, SLC6A9, SLC71A1, SLC7A11, SLC7A5, SLC9A8, SLF2, SLU7, SMAD1, SMAD4, SMCR8, SMIM15,
SNIP1, SNX16, SNX30, SOX11, SOX9, SPART, SPEN, SPIRE1, SPON1, STAG1, STAM, STK38L, STK4, STRN, SYBU, TAB3, TADA2B, TBC1D15, TBC1D20, TGDS, THAP12, TMC7, TMCC1, TMEFF1, TMEM161B,
TMEM192, TMEM209, TMEM79, TMEM87A, TMEM97, TNPO1, TNRC6C, TP53BP2, TRA2B, TRAPPC10, TRIAP1, TRIB3, TRIM23, TRIM33, TRPM7, TSC1, TSEN15, TSPYL4, TTC39A, TULP4, TUT7, TXLNG, UAP1L1, UBE2J2, UBE2O,
UBN1, UBN2, UBQLN4, UPF2, USP30, USP37, WAPL, WASL, WBP4, WDR33, WDR43, WDR89, WHAMM, WIPF1, YEATS4, YOD1, YTHDC1, ZBTB10, ZBTB11, ZBTB21, ZBTB24, ZBTB34, ZBTB39, ZBTB40, ZBTB43,
ZBTB44, ZBTB6, ZC3H12C, ZCCHC10, ZCCHC14, ZCCHC2, ZCCHC3, ZCCHC4, ZDBF2, ZDHHC11, ZDHHC11B, ZFAND1, ZFHX3, ZFP91, ZFX, ZFYVE26, ZIK1, ZMYM5, ZNF248, ZNF267, ZNF268, ZNF286A, ZNF286B, ZNF318, ZNF473,
ZNF48, ZNF484, ZNF507, ZNF551, ZNF566, ZNF569, ZNF585A, ZNF585B, ZNF605, ZNF644, ZNF654, ZNF706, ZNF746, ZNF770, ZNF836, ZNF841, ZNG1A, ZNG1B, ZNG1C, ZNG1E, ZNG1F, ZSCAN12, ZSCAN18, ZSCAN22, ZSCAN29,
ZSWIM6, ZXDA, ZXDB, ZXDC

Study: PMC4965549
